response to redox state
Homo sapiens, Harmonizome dataset GO Biological Process Annotations 2015

Any process that results in a change in state or activity of a cell or an organism (in terms of movement, secretion, enzyme production, gene expression, etc.) as a result of a stimulus indicating redox state. Redox state refers to the balance of oxidized versus reduced forms of electron donors and acceptors in an organelle, cell or organ; plastoquinone, glutathione (GSH/GSSG), and nicotinamide nucleotides (NAD+/NADH and NADP+/NADPH) are among the most important. (Gene Ontology, GO_0051775)

Link: http://amigo.geneontology.org/amigo/term/GO:0051775
Set type: biological process

Genes (11):
RYR2, RNF7, GLRX2, FKBP1B, SELENOS, NPAS2, CLOCK, SIRT2, BMAL1, ADH5, VASN
